transposase activity
Escherichia coli K-12, Gene Ontology annotations

Catalysis of the transposition of transposable elements or transposons. Transposases are involved in recombination required for transposition and are site-specific for the transposon/transposable element.

Identifier: GO:0004803
Parent terms: is a catalytic activity, acting on DNA
Aspect: molecular function
Evidence codes: IBA biological aspect of ancestor; IDA direct assay; IEA electronic annotation

Genes annotated directly (2):
- insH6 (IS5 transposase and trans-activator): enables, IDA PMID:1311089; IEA; IBA
- insI2: enables, IDA PMID:2154486; IEA; IBA

Genes annotated directly: enables, IEA (25):
- insB1 (IS1 family protein InsB)
- insB2 (IS1 protein InsB)
- insB3 (IS1 protein InsB)
- insB4 (IS1 protein InsB)
- insB5 (IS1 protein InsB)
- insB6 (IS1 protein InsB)
- insC1 (IS2 element protein InsA)
- insC2 (IS2 insertion element repressor InsA)
- insC3 (IS2 insertion element repressor InsA)
- insC4 (IS2 insertion element repressor InsA)
- insC5 (IS2 insertion element repressor InsA)
- insC6 (IS2 insertion element repressor InsA)
- insE1 (IS3 element protein InsE)
- insE2 (IS3 element protein InsE)
- insE3 (IS3 element protein InsE)
- insE4 (IS3 element protein InsE)
- insE5 (IS3 element protein InsE)
- insG (IS4 putative transposase)
- insL1 (IS186/IS421 family transposase)
- insL2 (IS186/IS421 transposase)
- insL3 (putative IS186/IS421 transposase)
- rayT (REP-associated tyrosine transposase)
- ybfD (H repeat-associated putative transposase YbfD)
- ydcC (H repeat-associated putative transposase YdcC)
- yhhI (putative transposase)

Genes annotated directly: enables, IEA; IBA (13):
insH4, insH21, insH5, insH3, insH11, insH10, insI3, insH2, insH7, insH1, insI1, insH9, insH8
